Organism: Candidozyma auris
Source: Gene Ontology annotations
Aspect: biological process
Evidence codes: IEA electronic annotation

Genes annotated directly (3):
- B9J08_000384: acts upstream of or within, IEA
- PGA4 (1,3-beta-glucanosyltransferase): acts upstream of or within, IEA
- FKS1: acts upstream of or within, IEA

GO term: fungal-type cell wall (1->3)-beta-D-glucan biosynthetic process
The chemical reactions and pathways resulting in the formation of (1->3)-beta-D-glucans, compounds composed of glucose residues linked by (1->3)-beta-D-glucosidic bonds, found in fungal cell walls.
Identifier: GO:0071970
Synonyms: fungal-type cell wall 1,3-beta-D-glucan biosynthetic process; fungal-type cell wall 1,3-beta-glucan anabolism; fungal-type cell wall 1,3-beta-glucan biosynthesis; fungal-type cell wall 1,3-beta-glucan formation; fungal-type cell wall 1,3-beta-glucan synthesis; fungal-type cell wall beta-1,3-glucan anabolism
Parent terms: is a cell wall (1->3)-beta-D-glucan biosynthetic process; is a fungal-type cell wall beta-glucan biosynthetic process; is a fungal-type cell wall (1->3)-beta-D-glucan metabolic process
